Organism: Homo sapiens
Source: DisGeNET, curated associations
Class: Disease or Syndrome

Associated genes (4):
- ADAMTS13 (ADAM metallopeptidase with thrombospondin type 1 motif 13): score 0.52; CTD, GENOMICS_ENGLAND; 3 papers
- F3 (coagulation factor III, tissue factor): score 0.30; CTD; 1 papers
- TFPI (tissue factor pathway inhibitor): score 0.30; CTD; 1 papers
- THBD (thrombomodulin): score 0.30; CTD; 1 papers

Disease: Familial Thrombotic Thrombocytopenic Purpura
UMLS: C1956258
